# exocrine pancreas

Organism: Danio rerio
Source: Alliance of Genome Resources curated wild-type expression
Aspect: zebrafish anatomy

The exocrine pancreas is a diffuse organ composed of a branching network of ducts and associated acinar glands that manufacture the proteolytic enzymes and bicarbonate required for digestion.

Genes expressed here (72):
- pdlim4 (PDZ and LIM domain 4): (Hatching:Long-pec, RNA in situ) PMID:17045553
- tk2 (thymidine kinase 2): (Larval:Day 4, RNA in situ) PMID:22465854; (Larval:Day 5, RNA in situ) PMID:22465854
- sec31a (SEC31 homolog A, COPII coat complex component): (Larval:Day 5, immunohistochemistry) PMID:22609279
- prss1 (serine protease 1): (Larval:Protruding-mouth, RNA in situ) PMID:16322560; (Larval:Protruding-mouth, RNA in situ) PMID:19374549; 85 more
- lnx2a (ligand of numb-protein X 2a): (Larval:Protruding-mouth, RNA in situ) PMID:26392552
- klf4 (KLF transcription factor 4): (Larval:Day 4, RNA in situ) PMID:21687630; (Larval:Protruding-mouth, RNA in situ) PMID:21687630
- sec61a1a (SEC61 translocon subunit alpha 1a): (Larval:Protruding-mouth, RNA in situ) PMID:21945073
- nr5a2 (nuclear receptor subfamily 5, group A, member 2): (Larval:Day 4, RNA in situ) PMID:27474396; (Larval:Day 4, RNA in situ) PMID:28642062; 3 more
- adora2aa (adenosine A2a receptor a): (Larval:Day 5, immunohistochemistry) PMID:22608007
- gata5 (GATA binding protein 5): (Larval:Day 4, RNA in situ) PMID:9007252
- tcf7l2 (transcription factor 7 like 2): (Larval:Days 7-13, RNA in situ) PMID:28851992
- septin15 (septin 15): (Larval:Day 4, immunohistochemistry) PMID:27114183
- rbm19 (RNA binding motif protein 19): (Larval:Protruding-mouth, RNA in situ) PMID:12874115
- ddx46 (DEAD-box helicase 46): (Larval:Protruding-mouth, RNA in situ) PMID:22442707
- rpl23a (ribosomal protein L23a): (Larval:Day 5, RNA in situ) PMID:23697888
- wwtr1 (WW domain containing transcription regulator 1): (Larval:Protruding-mouth, RNA in situ) PMID:29859190
- rnasel1 (ribonuclease like 1): (Adult, RNA in situ) PMID:18852033
- ppdpfa (pancreatic progenitor cell differentiation and proliferation factor a): (Larval:Protruding-mouth, RNA in situ) PMID:24652768; (Larval:Protruding-mouth, RNA in situ) PMID:19067490
- tp53 (tumor protein p53): (Larval:Protruding-mouth, RNA in situ) PMID:16322560; (Larval:Day 5, RNA in situ) PMID:16322560; 1 more
- cpa1 (carboxypeptidase A1 (pancreatic)): (Larval:Protruding-mouth, RNA in situ) PMID:37597605
- ltv1 (LTV1 ribosome biogenesis factor): (Larval:Day 4, RNA in situ) PMID:34692673; (Larval:Day 5, RNA in situ) PMID:34692673
- prox1a (prospero homeobox 1a): (Hatching:Long-pec, RNA in situ) PMID:23021545
- bhlha15 (basic helix-loop-helix family, member a15): (Larval:Protruding-mouth, RNA in situ) PMID:37597605; (Larval:Protruding-mouth, RNA in situ) PMID:17531198; 1 more
- yap1 (Yes1 associated transcriptional regulator): (Larval:Protruding-mouth, RNA in situ) PMID:29859190
- ly97.2 (lymphocyte antigen 97, tandem duplicate 2): (Larval:Day 4, RNA in situ) PMID:27071517; (Larval:Protruding-mouth, RNA in situ) PMID:27071517
- ddit3 (DNA damage inducible transcript 3): (Larval:Day 5, RNA in situ) PMID:22609279; (Larval:Day 5, RNA in situ) PMID:21538441
- gfer (growth factor, augmenter of liver regeneration (ERV1 homolog, S. cerevisiae)): (Larval:Day 4, RNA in situ) PMID:22292055
- prss59.1 (serine protease 59, tandem duplicate 1): (Larval:Protruding-mouth, RNA in situ) PMID:24652768; (Larval:Protruding-mouth, RNA in situ) PMID:17895525; 1 more
- cpa5 (carboxypeptidase A5): (Hatching:Pec-fin, immunohistochemistry) PMID:15963491; (Larval:Day 4, RNA in situ) PMID:17895525; 11 more
- limk1a (LIM domain kinase 1a): (Hatching:Long-pec, RNA in situ) PMID:17300993
- slc5a12 (solute carrier family 5 member 12): (Larval:Day 5, RNA in situ) PMID:17255103
- foxa2 (forkhead box A2): (Larval:Protruding-mouth, RNA in situ) PMID:17676975; (Hatching:Long-pec, RNA in situ) PMID:17676975
- fgf10b (fibroblast growth factor 10b): (Hatching:Long-pec, RNA in situ) PMID:25326376; (Larval:Protruding-mouth, RNA in situ) PMID:25326376
- polg (polymerase (DNA directed), gamma): (Larval:Day 4, RNA in situ) PMID:22465854; (Larval:Day 5, RNA in situ) PMID:22465854
- eif3m (eukaryotic translation initiation factor 3, subunit M): (Hatching:Pec-fin, RNA in situ) PMID:17651719
- gata6 (GATA binding protein 6): (Larval:Protruding-mouth, RNA in situ) PMID:22442707; (Hatching:Long-pec, RNA in situ) PMID:18234726; 2 more
- sec13 (SEC13 homolog, nuclear pore and COPII coat complex component): (Larval:Day 5, immunohistochemistry) PMID:22609279; (Larval:Day 4, RNA in situ) PMID:22609279; 1 more
- ela3l (elastase 3 like): (Larval:Protruding-mouth, RNA in situ) PMID:17945029; (Larval:Day 4, RNA in situ) PMID:16490192; 1 more
- dnajc3a (DnaJ heat shock protein family (Hsp40) member C3a): (Larval:Day 5, RNA in situ) PMID:21538441
- rxfp3.3b (relaxin family peptide receptor 3.3b): (Larval:Day 4, RNA in situ) PMID:25384467; (Larval:Protruding-mouth, RNA in situ) PMID:25384467
- tfe3a (transcription factor binding to IGHM enhancer 3a): (Larval:Day 5, RNA in situ) PMID:40577485
- pdlim1 (PDZ and LIM domain 1 (elfin)): (Hatching:Long-pec, RNA in situ) PMID:17045553
- fabp2 (fatty acid binding protein 2, intestinal): (Larval:Day 4, RNA in situ) PMID:31677554
- crlf3 (cytokine receptor like factor 3): (Larval:Days 7-13, RNA in situ) PMID:35795682
- ctrb.1 (chymotrypsinogen B, tandem duplicate 1): (Larval:Protruding-mouth, RNA in situ) PMID:24652768; (Larval:Protruding-mouth, RNA in situ) PMID:17895525; 1 more
- pglyrp6 (peptidoglycan recognition protein 6): (Adult, immunohistochemistry) PMID:17892854
- pdlim5a (PDZ and LIM domain 5a): (Hatching:Long-pec, RNA in situ) PMID:17937393
- gata4 (GATA binding protein 4): (Hatching:Long-pec, RNA in situ) PMID:23021545
- foxa3 (forkhead box A3): (Hatching:Long-pec, RNA in situ) PMID:18776143; (Hatching:Long-pec, RNA in situ) PMID:23021545; 1 more
- bach1b (BACH transcriptional regulator 1b): (Larval:Protruding-mouth, RNA in situ) PMID:24652768
- ptf1a (pancreas associated transcription factor 1a): (Hatching:Long-pec, RNA in situ) PMID:26392552; (Hatching:Long-pec, RNA in situ) PMID:19067490; 12 more
- ela2l (elastase 2 like): (Larval:Protruding-mouth, RNA in situ) PMID:24652768; (Larval:Protruding-mouth, RNA in situ) PMID:17895525; 2 more
- rpl36a (ribosomal protein L36A): (Larval:Day 5, RNA in situ) PMID:23697888
- limk2 (LIM domain kinase 2): (Hatching:Long-pec, RNA in situ) PMID:17300993
- ins (preproinsulin): (Larval:Days 7-13, RNA in situ) PMID:28851992; (Larval:Day 4, immunohistochemistry) PMID:27114183; 2 more
- met (MET proto-oncogene, receptor tyrosine kinase): (Larval:Protruding-mouth, RNA in situ) PMID:23935514
- hhex (hematopoietically expressed homeobox): (Hatching:Long-pec, RNA in situ) PMID:23021545
- tbpl1 (TBP-like 1): (Larval:Day 4, RNA in situ) PMID:16980612
- mafk (MAF bZIP transcription factor K): (Larval:Protruding-mouth, RNA in situ) PMID:24652768
- pglyrp2 (peptidoglycan recognition protein 2): (Adult, immunohistochemistry) PMID:17892854
- utp25 (UTP25 small subunit processor component): (Larval:Day 4, RNA in situ) PMID:16322560; (Larval:Day 5, RNA in situ) PMID:16322560; 1 more
- hspa5 (heat shock protein family A (Hsp70) member 5): (Larval:Day 5, RNA in situ) PMID:21538441
- wfs1b (Wolfram syndrome 1b (wolframin)): (Larval:Protruding-mouth, RNA in situ) PMID:35325133; (Hatching:Long-pec, RNA in situ) PMID:35325133; 1 more
- ctrl (chymotrypsin like): (Larval:Day 4, RNA in situ) PMID:17895525; (Larval:Protruding-mouth, RNA in situ) PMID:17895525; 1 more
- foxa1 (forkhead box A1): (Hatching:Long-pec, RNA in situ) PMID:18776143; (Hatching:Long-pec, RNA in situ) PMID:23021545
- cse1l (chromosome segregation 1 like): (Larval:Day 4, RNA in situ) PMID:20933420; (Larval:Day 5, RNA in situ) PMID:20933420
- mnx2a (motor neuron and pancreas homeobox 2a): (Hatching:Long-pec, RNA in situ) PMID:26392552; (Larval:Protruding-mouth, RNA in situ) PMID:22442707
- ptges3a (prostaglandin E synthase 3a (cytosolic)): (Larval:Day 5, immunohistochemistry) PMID:15576635; (Larval:Day 4, immunohistochemistry) PMID:15576635
- nfe2l2a (nfe2 like bZIP transcription factor 2a): (Larval:Protruding-mouth, RNA in situ) PMID:24652768
- ikzf5 (IKAROS family zinc finger 5): (Larval:Days 7-13, RNA in situ) PMID:23499657
- urb1 (URB1 ribosome biogenesis homolog): (Larval:Protruding-mouth, RNA in situ) PMID:29246861; (Larval:Day 4, RNA in situ) PMID:29246861
- pglyrp5 (peptidoglycan recognition protein 5): (Adult, immunohistochemistry) PMID:17892854

Further genes annotated to more specific terms (6):
- arxa (aristaless related homeobox a)
- gcga (glucagon a)
- ghrl (ghrelin and obestatin prepropeptide)
- mboat4 (membrane bound O-acyltransferase domain containing 4)
- pax4 (paired box 4)
- scinlb (scinderin like b)

Identifier: ZFA:0001249
Parent terms: is a anatomical entity; is a multi-tissue structure; part of pancreas
Child terms with annotated genes: pancreatic epsilon cell (6); pancreatic lobule (2)
